histone h3-k9 demethylation
Homo sapiens, Harmonizome dataset GO Biological Process Annotations 2015

The modification of histone H3 by the removal of a methyl group from lysine at position 9 of the histone. (Gene Ontology, GO_0033169)

Link: http://amigo.geneontology.org/amigo/term/GO:0033169
Set type: biological process

Genes (8):
- HSF4 (heat shock transcription factor 4)
- KDM1A (lysine demethylase 1A)
- KDM3A (lysine demethylase 3A)
- KDM4C (lysine demethylase 4C)
- KDM4D (lysine demethylase 4D)
- KDM7A (lysine demethylase 7A)
- PHF2 (PHD finger protein 2)
- PHF8 (PHD finger protein 8)
